Disease: dystonia
Species: Caenorhabditis elegans
Database: Alliance of Genome Resources disease annotations
Description: A movement disease that is characterized by involuntary muscle contractions causing repetitive or twisting movements.
Identifier: DOID:543
Synonyms: adult-onset dystonia; adult onset dystonias; adult onset idiopathic focal dystonias; adult onset idiopathic torsion dystonias; autosomal dominant familial dystonia; Autosomal Recessive Familial Dystonia
Parent terms: is a movement disease; is a Dyskinesias
Child terms with annotated genes: deafness-dystonia-optic neuronopathy syndrome (2); generalized dystonia (7); focal dystonia (6); multifocal dystonia (2); autosomal recessive Segawa syndrome (1); Parkinson's disease 14 (3); dystonia 30 (1); dystonia 32 (1); dystonia 33 (1); episodic kinesigenic dyskinesia 3 (1); dystonia 35, childhood-onset (1); dystonia 37, early-onset with striatal lesions (1); dystonia 22, juvenile-onset (1); dystonia 22, adult-onset (1); paroxysmal nonkinesigenic dyskinesia 3 (1); early-onset dystonia and/or spastic paraplegia (1); dopamine transporter deficiency syndrome (2); hypermanganesemia with dystonia (2); Siddiqi syndrome (1); childhood-onset dystonia with optic atrophy and basal ganglia abnormalities (2); myoclonic dystonia (3); DOPA-responsive dystonia (1); dystonia 9 (6); glucose transporter type 1 deficiency syndrome 2 (6); dystonia 12 (4); Rolandic epilepsy-paroxysmal exercise-induced dystonia-writer's cramp syndrome (1)
Evidence codes: IEA electronic annotation

Associated genes (18):
- ace-1 (Acetylcholinesterase 1): marker via orthology, IEA based on BCHE (Hsa)
- ace-2 (Carboxylic ester hydrolase): marker via orthology, IEA based on BCHE (Hsa)
- act-1 (Actin-1): implicated via orthology, IEA based on ACTB (Hsa)
- act-2 (Actin-2): implicated via orthology, IEA based on ACTB (Hsa)
- act-4 (Actin;Actin-4): implicated via orthology, IEA based on ACTB (Hsa)
- atp-2 (ATP synthase subunit beta, mitochondrial): implicated via orthology, IEA based on ATP5F1B (Hsa)
- cat-4 (GTP cyclohydrolase 1): implicated via orthology, IEA based on FOL2 (Sce), GCH1 (Hsa)
- daf-22 (Non-specific lipid-transfer protein-like 2): implicated via orthology, IEA based on SCP2 (Hsa)
- ddp-1 (Mitochondrial import inner membrane translocase subunit Tim8): implicated via orthology, IEA based on TIMM8A (Hsa)
- etc-1 (E3 ubiquitin-protein ligase etc-1): implicated via orthology, IEA based on UBE3C (Hsa)
- gsa-1 (Guanine nucleotide-binding protein G(s) subunit alpha): implicated via orthology, IEA based on Gnal (Rno)
- lpl-1 (Octanoyl-): implicated via orthology, IEA based on LIP2 (Sce)
- mca-1 (Plasma membrane calcium-transporting ATPase mca-1): marker via orthology, IEA based on Atp2b4 (Rno)
- mca-2 (Calcium-transporting ATPase): marker via orthology, IEA based on Atp2b4 (Rno)
- mca-3 (Calcium-transporting ATPase): marker via orthology, IEA based on Atp2b4 (Rno)
- ooc-5 (Torsin-like protein): implicated via orthology, IEA based on Torsin (Dme)
- tor-1 (Torsin): implicated via orthology, IEA based on Torsin (Dme)
- tor-2 (Torsin): implicated via orthology, IEA based on Torsin (Dme)

Further genes annotated to more specific terms (40):
anoh-1, ben-1, C35A11.4, C45B2.6, cat-1, cat-2, cdf-1, dat-1, dop-1, eat-6, F13B12.2, F53H8.3, fdgt-1, fitm-2, inso-1, ipla-2, ipla-3, K08F9.1, kcnl-2, mecr-1, mecr-2, npp-1, R09B5.11, rde-4, rimb-1,
sgca-1, shq-1, slo-1, taf-1, tbb-1, tbb-4, tbc-7, tin-13, unc-2, vps-11, vps-16, Y38E10A.8, Y82E9BR.3, zipt-15, ZK1067.4
